# mitochondrial tRNA wobble uridine modification

Organism: Xenopus tropicalis
Source: Gene Ontology annotations
Aspect: biological process
Evidence codes: IBA biological aspect of ancestor; IEA electronic annotation

The process in which a uridine in position 34 of a mitochondrial tRNA is post-transcriptionally modified.

Genes annotated directly (1):
- mto1 (mitochondrial tRNA translation optimization 1): acts upstream of or within, IEA | involved in, IBA

Further genes annotated to more specific terms (1):
trmu

Identifier: GO:0070899
Parent terms: is a tRNA wobble uridine modification; is a mitochondrial tRNA modification
Child terms with annotated genes: mitochondrial tRNA wobble position uridine thiolation (1)
